microRNA set: promoter-specific chromatin binding (GO:1990841)
Species: Rattus norvegicus
Database: miEAA, GO Annotations indirect mature

microRNAs (21):
rno-miR-30c-5p, rno-miR-9a-5p, rno-miR-200a-3p, rno-miR-19b-3p, rno-miR-135a-5p, rno-miR-93-5p, rno-miR-30b-5p, rno-miR-34a-5p, rno-miR-30a-5p, rno-miR-31a-5p, rno-miR-1-3p, rno-miR-140-5p, rno-miR-138-5p, rno-miR-146a-5p, rno-miR-132-3p, rno-miR-128-3p, rno-miR-146b-5p, rno-miR-181a-5p, rno-miR-23b-5p, rno-miR-499-5p, rno-miR-27a-5p
